Gene list: dorzolamide
Species: Homo sapiens
Database: Harmonizome dataset Guide to Pharmacology Chemical Ligands of Receptors
Description: 5,6-Dihydro-4H-thieno[2,3-b]thiopyran-2-sulfonamide 7,7-dioxide in which hydrogens at the 4 and 6 positions are substituted by ethylamino and methyl groups, respectively (4S, trans-configuration). A carbonic anhydrase inhibitor, it is used as the hydrochloride in ophthalmic solutions to lower increased intraocular pressure in the treatment of open-angle glaucoma and ocular hypertension. (Chemical Entities of Biological Interest Ontology, CHEBI_4702)
Link: http://www.guidetopharmacology.org/GRAC/LigandDisplayForward?ligandId=6810
Set type: ligand (chemical)
Association: receptor-ligand (chemical) associations by expert curation
Measurement: association by literature curation

Genes (4):
CA12, CA1, CA14, CA7
